GO0042255 ribosome assembly
Mus musculus, miEAA, miRWalk GO mature

microRNAs (2):
mmu-miR-7b-5p mmu-miR-9-5p
